GO term: positive regulation of sprouting angiogenesis
Species: Canis lupus familiaris
Database: Gene Ontology annotations
Description: Any process that activates or increases the frequency, rate or extent of sprouting angiogenesis.
Identifier: GO:1903672
Synonyms: up regulation of sprouting angiogenesis; up-regulation of sprouting angiogenesis; upregulation of sprouting angiogenesis
Parent terms: is a positive regulation of angiogenesis; is a regulation of sprouting angiogenesis
Regulates: positively regulates sprouting angiogenesis
Aspect: biological process
Evidence codes: IEA electronic annotation; ISS sequence or structural similarity

Genes annotated directly (1):
- FGF1 (fibroblast growth factor 1): involved in, IEA; ISS

Genes annotated directly: involved in, IEA (10):
- BMPER (BMP binding endothelial regulator)
- CLIC3 (chloride intracellular channel 3)
- DSG2 (desmoglein 2)
- ITGA5 (integrin subunit alpha 5)
- JAK1 (Janus kinase 1)
- JCAD (junctional cadherin 5 associated)
- JMJD8 (jumonji domain containing 8)
- PDPK1 (3-phosphoinositide dependent protein kinase 1)
- TGM2 (transglutaminase 2)
- TNN (tenascin N)
